Organism: Homo sapiens
Source: Harmonizome dataset GAD Gene-Disease Associations
Set type: disease
Association: gene-disease associations curated from genetic association studies
Measurement: genetic association by data aggregation from genome-wide association and other genetic association studies

Genes (13):
- CCSER1 (coiled-coil serine rich protein 1)
- CELF2 (CUGBP Elav-like family member 2)
- CNTN6 (contactin 6)
- DISC1 (DISC1 scaffold protein)
- DLG2 (discs large MAGUK scaffold protein 2)
- EPAS1 (endothelial PAS domain protein 1)
- FAM110B (family with sequence similarity 110 member B)
- KCNMA1 (potassium calcium-activated channel subfamily M alpha 1)
- NALF1 (NALCN channel auxiliary factor 1)
- NUCKS1 (nuclear casein kinase and cyclin dependent kinase substrate 1)
- PDE4D (phosphodiesterase 4D)
- TOP1 (DNA topoisomerase I)
- ZNF75D (zinc finger protein 75D)

Set: cystatins
